heme oxidation
Candida tropicalis MYA-3404, Gene Ontology annotations

The chemical reactions and pathways resulting in the loss of electrons from one or more atoms in heme.

Identifier: GO:0006788
Synonyms: haem oxidation
Parent terms: is a heme metabolic process; part of porphyrin-containing compound catabolic process
Aspect: biological process
Evidence codes: IEA electronic annotation

Genes annotated directly (1):
- HMX1 (Hmx1p): acts upstream of or within, IEA
